MITF (melanocyte inducing transcription factor) (part 4 of 5)
Homo sapiens, TFLink, small- and large-scale evidence

Targets, continued:
FAM156A, ERVW-1, GLB1L, PLEKHA1, GYPC, SIX5, HHIPL1, SP2, NAPA, BICC1, DUOX1, ORC5, LHPP, PLEC, DCP1B, UPF2, TM4SF19, QNG1, SERP1, FLYWCH2, CFAP418, ZMYND12, ZNF311, SRSF9, KCNA10,
C1S, BTBD1, GCNT7, ABCG8, SLC38A2, CFAP36, VIRMA, ADAMDEC1, SIM2, TRGV9, SRSF11, PRUNE1, PTCHD4, SLC43A1, CCDC159, POU3F3, GLB1, CEP78, MICALL2, ARHGAP6, GNS, IPO5, HES7, NDUFAF6, HMGN3,
TSLIG3A, NEDD1, LAD1, NUCLEOLIN, STX6, TAF10, FAM133A, PIWIL2, KCNA4, SLAIN2, TMEM45B, GLI4, GBGT1, NHERF2, FFAR2, CD163L1, PRR23C, FUT8, GPX2, KIRREL3, CDO1, ZNF573, PNPO, EFHD1, GGT6,
PRR14L, CLPSL1, PLPP5, MTCH2, TANK, ZNF12, HYOU1, ACY1, AIFM3, CXCL3, PLAGL2, BMP15, ZNF569, TXNL1, PRDM4, TMEM54, KCNG1, DDX19A, HERC1, GDAP2, RAD17, STX17, FBXO28, ITGA2B, C20orf144,
INHBE, PDE3A, CRX, GOLGA4, FSTL4, SLC17A6, FAM180B, NCAM1, BAIAP2L2, NOD2, OR1F1, UHRF2, AXIN1, MTRR, PSTPIP1, RNF214, AP1S1, TNNT3, CCDC157, OR7C2, NEK3, ALDH1A3, PRCD, LZIC, ZBTB4,
GPR35, CCDC134, ZC3HC1, NREP, ZNF420, FAM216A, CD99, IL13RA2, COLGALT2, AP3M2, NSD1, AMER1, KHDRBS3, ESR1, PLEKHH3, LMAN2, SNW1, OSBPL5, PPP5D1P, MRPS27, AMZ1, ST18, SOX5, MSGN1, GOLGA7B,
MKS1, NOSIP, GABBR1, RGR, ICAM5, LDAH, POFUT1, BCLAF1, GAB1, SALL2, MORN3, NDUFA7, MUC4, TRIM33, BACE2, GIN1, GDF11, ASCC3, GTF2H1, CDA, SLC38A6, MS4A2, STRN4, MTMR3, DCUN1D2,
EMC7, CIB1, RP9, DNAI3, CTTNBP2, YTHDC1, LRRFIP2, ARHGAP42, SLC25A20, ZNF14, UBAP1L, PPP1CC, LVRN, SLC35G2, DEK, TRIM6-TRIM34, ARHGEF3, TUBA1B, CREB3L1, SNX22, TCAF1, IKBIP, ZNF511, ZYX, UBE2L3,
GATAD1, TFF2, USP11, ZC3H12D, NRSN2, HSPB1, ZMYM4, EPB41L4A, CNBD2, ABCC1, IQGAP2, MOB4, LOXL3, GPD1L, CALN1, CDC42BPA, NACA, ANKLE2, AIM2, PROZ, PDLIM3, GART, ZC3H12C, TFDP2, METTL2A,
NECTIN3, LRRC24, IGHA1, ADGRA2, ARHGAP31, SLC66A2, TXNRD1, RPP30, PRODH, PNPT1, EPC1, KCTD20, FOXH1, CLCN6, MAMDC4, GOLGA8B, CCR10, NOA1, SYAP1, FAN1, CARNS1, MCF2L2, RAP2B, SP6, CHMP4C,
ALG10B, SOX6, CHMP2A, UNC79, TRIM38, PDLIM5, ZRANB2, APBA2, CEP41, OR8S1, SCLT1, PRKAB1, RAB11FIP1, IAH1, GRM1, MAPK13, CRLF1, IVL, GNA12, RTN4IP1, FGL2, SHANK3, TBC1D9, NRIP3, PFN1,
KHDC4, GPR85, WDR24, CCDC88A, BEND3, IRF5, ARNT, TTC5, GDF5, TSG101, NANOS1, CDC50A, SOSTDC1, ASCC1, TTC14, VAMP5, PROM2, TTC12, TTC32, TSLIG3C, POLR1E, VAMP8, CD79B, SLC1A3, UTP25,
GULP1, KCNC3, CCDC43, LMBRD2, OGFOD1, MICOS10, MTMR12, STOX1, ANXA4, PRKACA, TXNDC16, RPL39, ZNF703, SYMPK, KLHL17, SCGB1D1, GK5, APOO, EXOC4, SPON2, USP7, TNFRSF19, TTLL12, TNNI3K, ACP5,
DNAJB11, L3MBTL2, ALKBH7, SEC24B, PEX16, EIF6, COX4I1, IL6R, ANXA11, NDUFB10, USP35, CELA2B, CDCA3, ULBP3, CERK, MXD3, IRS1, CA13, DPEP2NB, CLSTN2, PSIP1, ITIH2, SQSTM1, GINS3, CCDC51,
CCSER2, ZNF107, SPTBN5, CD2BP2, STX4, GH1, KDELR2, RPL34, BRME1, CCDC24, ZNF383, DTX2, WDR81, PRKAR2A, B4GALT4, LRRC23, EEF1A1, SUMF2, TRAPPC1, ZIK1, ZNF516, NOC3L, FZD6, AKR1B1, TBC1D23,
BOC, NKAIN3, DDX54, PCLAF, GTPBP1, HCLS1, PGBD2, ACAA1, C19orf53, TNR, DYNLL1, IQCN, MAT2A, ODC1, MYO19, RORB, MTSS2, CNP, IRF4, ZSWIM5, TFRC, COX6B2, STOM, MMUT, DCHS2,
SPACA5, ACTR5, SAP30, CCDC191, PELP1, ZNF224, PDLIM4, CEACAM1, DZIP1, EPHA3, HPS3, IVNS1ABP, DFFA, NRDC, TRPC4, BLCAP, ARHGEF2, LRRC8B, YBEY, IFNAR1, ETFRF1, TRIM44, GABBR2, IFI27L1, BABAM1,
M1AP, TMED2, TRAPPC3, BCL11B, NXNL2, COLQ, TLE7, ATP13A1, HIPK1, PPP1R3D, SPTBN1, SAMD11, RIBC1, NINJ1, SCD5, PRSS35, MAGEA10, NHSL1, WWC1, KCND2, HENMT1, JUND, CBARP, GCDH, CYB561D1,
KRT85, COPS4, APOBEC3C, S100A2, TYW2, COPA, ADAM11, PARPBP, GSDMA, C10orf143, PPP1R3F, PPP2R2A, ZFP62, CYP11A1, RPL22L1, HBG2, FNDC8, C19orf38, MMS19, ZNF510, ARPIN, DNAJB12, SLC16A7, NOCT, RTL10,
LSAMP, MAGOHB, PPP2R2C, MYL12B, NEK4, CAP1, LIF, ZNF536, DDX3X, CCT4, SIN3B, NTRK3, GJB6, TMED3, SBSN, KRT39, AKR7A2, FGF11, TCN2, ZNF354B, BAG2, APOM, TMEM131L, CA2, COPS6,
COMMD3, DLL3, FBN2, PCDH8, AKR7L, CCNL1, PDE12, STAG2, SLC75A1, IQCH, KPNA5, PALS2, NAMPT, IPPK, PRSS55, THBD, BCAS2, NGDN, CRK, LTBP1, ZNF234, TIGD2, WNK2, SYNC, KLRC2,
FAM228B, RPS15A, ZNF704, AFF3, BPI, TMC7, SPTLC1, LCN10, PGM5, PDRG1, TMEM218, ZHX1, MT-ND2, TIMM9, TNIK, AGRN, FAM237B, BRINP3, METTL21A, SSTR3, ITGAX, TMEM255B, KEAP1, COL27A1, ASPDH,
WFDC10B, LIG3, FCF1, CPA4, UBE2W, SPSB2, ANKRD13B, EIF4E3, COX5A, GC, TPM3, TOMM20L, PMPCA, SLC18B1, LCA5, CANT1, RMND1, SRGAP2C, RNF121, H2BC3, TMEM238, ANGPTL6, SH3BGRL, ARFIP1, PTPRB,
BCKDHB, CPSF1, PTGES2, MRPS18A, NIFK, ZSCAN4, UBQLN2, PCCB, ST6GALNAC2, PIP5KL1, STRIP2, FAM78B, TMEM63C, FBXW7, SYT7, SYCE3, CXADR, SNAPIN, LAT2, PIP5K1A, UBE2Q2, CAMK2G, EXD1, TBCEL, PGBD3,
OAT, PHYHIP, ANKRD24, POLR2C, RABGGTB, SOS1, CYYR1, EIF3E, SAXO2, LOC102724594, LSG1, PHTF2, SLF2, ZMAT4, ACAD10, ATP6V0C, TXNDC9, POU4F2, ADRM1, SLAIN1, OR7C1, CAMLG, NIT2, ATAT1, NR1D1,
SIAH1, HPSE2, SEC13, NTHL1, TMEM67, CLNK, SARDH, CRCP, SLC34A2, DKKL1, SLC52A2, WDR77, RPS12, IL27RA, ATP6V0E1, PGCKA1, RNF19A, TJP2, ZNF500, RASGEF1C, ARHGAP27, ZNF260, EXOG, CACNB3, PAPLN,
SP140, RPL24, IGSF3, ARNT2, MARCHF7, PTTG1IP, ERBB2, C6orf52, MDGA2, ZNF592, ABCA1, FAM162B, SULF1, NRCAM, C1orf50, GOLGA7, UROD, NME5, NEURL1B, NKX1-1, LACRT, MXI1, TMEM178A, XPO5, WDR45,
NOP10, ZNF251, ACCS, KCNJ5, TMEM126A, TMEM268, MIA2, FAM47A, PRRG2, FASLG, MEGF11, VPS37A, TSNARE1, MAX, CCSAP, NONO, SNAP25, PTGR1, SMAP2, LMO3, PPP1R13L, SMIM10L1, CRYBG3, AGAP1, COBL,
SUPT6H, NAPEPLD, RDH11, PDCD2, CDV3, SPESP1, C2, PPP2R3A, SLC39A10, ZNF32, SCLY, PLAAT2, CD2AP, CPSF4, TRGV5, ANGPT2, SEC62, NECAP1, RFC3, PAK2, ZNF41, NIPBL, DGKH, MICAL2, MBD5,
TMEM68, SFRP2, EIF2A, PTTG2, ZFP91-CNTF, LSM14A, BTG4, LYN, RPGRIP1, GPAT4, ADAD1, DCTN6, DNAJC25-GNG10, EID2B, ODF1, UQCRC1, TMEM63A, TRIM31, PLA2G4B, FOXJ3, CKB, ATRAID, CA11, RPL14, DDX39A,
ZNF629, MICU3, ZNF891, HDHD5, IKZF3, KRTAP10-12, LRRK2, PURG, GDAP1, KHK, ZNF75D, ERO1A, HEATR3, TAPBP, JAKMIP1, TSPO, CCDC54, PCGF3, ITGA4, SLC38A3, TTLL7, POLR2M, IER3IP1, NEDD4, EIF3A,
MAP2, RAP1GAP2, NEURL4, CCDC28A, CTSF, FSIP1, PIGV, ERF, CYBRD1, TMEM275, IFNGR1, GRIFIN, RESP18, GLRX5, SLC25A42, ARMC2, NUDC, OARD1, DDIAS, NGFR, ACTN2, CYB5R4, FKBP1A, PXDN, LSM4,
CALHM5, HCFC1, COL6A1, MPST, MCHR2, UNC93B1, PRCP, COG7, MLC1, CFAP206, KLF3, UBAP2L, C5orf15, UVSSA, NEIL2, BRF2, NAB1, MAP7D1, ATXN7, ZNF225, ZNF816, RBM6, MSMO1, RILP, PDS5A,
MICAL3, RNF151, RBM5, SOHLH2, GLTPD2, MPND, INO80B-WBP1, RALGPS2, ARHGEF1, SKA3, CREM, PURB, SPEN, CCDC170, MRPL24, WFS1, NDN, GDF3, TCEAL1, NAP1L3, SH3BGRL2, LIN28B, SMPD4, ISCA2, MCFD2,
PPP1R12C, HTR3E, THBS1, SLC22A15, LIX1L, CDK6, SNX11, RAB11FIP5, CTBP2, GGT7, C1QB, PHOSPHO1, ADGRG3, B4GALT3, SGPL1, C8orf89, GNL1, SYT2, IGFBP3, ENTREP3, MDH1, DRAM2, ZNRF1, SLC25A29, PVALB,
LYPLAL1, HPX, FBXL12, COL4A1, ITGA9, CTSD, TMEM80, CYRIA, FAM163A, PCSK1, SMARCD3, KCNA2, DCDC2, PDZD9, ROBO4, CSTF2, OPHN1, CYTH2, DNAI2, YPEL1, BMP4, EEIG1, DPP9, CYB561, ELAPOR1,
DIRAS2, YIPF2, UBR2, INSIG1, FARP1, IVD, RNF25, UBTF, IRF9, ECEL1, ASB4, TSPYL2, SLC25A51, CC2D2B, SNUPN, MVD, SBK1, JAG1, FGFR2, ATP7B, GPATCH2L, PLEKHF2, ANKRD13D, GLYATL1, NARS2,
ZNF485, SDHA, PAK1IP1, CCNI, ATP7A, GABRA5, CTCF, UGT8, PTGES3L, CALM1, CYP17A1, ZNF770, GNG5, ZSCAN29, CTH, NDUFV2, POLR3G, MSRB3, ATP6V1B1, KPNA3, EIF2S2, SLC25A19, UROS, CACNG6, MNX1,
IFT122, C16orf95, E2F1, SIPA1L3, RNF11, TMEM64, CCDC74A, ZBTB41, ANKRD9, TNFSF9, P3H4, EGF, PMVK, ANTXRL, SOX10, EWSR1, RASA4B, TNFSF15, RPS19, ARPC5L, GRB14, APMAP, CCDC150, EFCAB6, DLX6,
NPPB, HBM, ZBTB35, TTLL4, GSG1L2, TTC29, CTU1, COL7A1, IFI27, EXOSC2, HSPB9, HSP90AB1, NAA20, SEC11A, WIZ, CNTNAP1, PIGBOS1, SP3, UBE2C, PMS2, TUBGCP3, MMP25, PPP4R3C, NUFIP1, SLC38A9,
C17orf100, MAPRE1, CTNNB1, STAG1, CSGALNACT1, FAIM2, WFIKKN1, FLCN, FNIP2, ACTR6, VPS53, OSTM1, CHIC2, B3GNT7, VWC2L, ZNF583, TMEM121B, SHKBP1, ZFYVE28, PDCD6IP, DENND5B, MNS1, GPN3, TARS2, TAC1,
GPRC5B, STK25, POLD1, BDH1, TMBIM1, ARMC9, HTR3C, SLC38A1, HMGA2, IL37, KIF13A, SIKE1, ZNF331, YEATS2, PIN1, DNAL4, HOXB3, ZNF451, ALYREF, DNAJB5, ZNF565, TUBB, IARS2, TRAPPC6B, SECISBP2L,
GLMN, UPRT, ZNF316, PEDS1-UBE2V1, LSS, PTPN21, PRSS50, SAMTOR, SAAL1, CBLB, MIR1915HG, ZNF804B, FADS2, COMMD7, RNF31, GEMIN4, HGSNAT, SMAP1, PPP1R42, CCNG2, DKC1, MYBL2, RBCK1, YTHDC2, HEXA,
XPR1, CCDC194, TECRL, MCM3AP, GJC2, KLHL21, LDHA, DRC4, ATP6V0B, AASS, E2F2, POU2F2, COPE, ZC3H8, RPS3A, SLC12A6, DTNA, CCR6, TMEM163, SH3RF3, TFDP1, IRF1, RCVRN, ARHGAP5, TEFM,
ZNF506, GSR, MSLNL, XRN1, APOL4, CNEP1R1, SH2D1B, EPHA6, MAP1A, PLBD1, WDR90, ZNF112, MCMBP, IKBKG, TFEB, ZFPM1, NLGN2, ZNF654, PRDX6, DNASE1, GRM8, CRP, RTF1, SLC4A3, MLF2,
MN1, ABHD2, MAPKBP1, PRPS1, HEY1, QARS1, WFDC2, RPS17, TAF1, CNTNAP2, TMEM258, RNF8, MEX3B, MKRN2, METTL2B, MELTF, SOWAHC, UPK1B, QSOX2, CD247, SPATA12, CASP7, HEMGN, ERCC4, AK4,
CRELD1, ABCG4, ZNF783, ZNF709, VBP1, IL21, MYH10, GZF1, KRTAP4-11, H3-3A, OSBPL2, DIS3, NOP58, VANGL1, KCNH4, PSAP, TOM1L2, SFTPC, ATIC, TANC2, BBLN, PKP2, EFCAB14, R3HCC1L, SHOC1,
NMT2, RPL3, DLEC1, PEA15, SLC16A13, BBOF1, DNAH3, PIGS, WDR43, PHKA2, SPAG6, DOCK11, MX2, ZNF600, PARP6, KIF9, USB1, PYGB, KRTAP5-7, SIGMAR1, ZNF576, MRPS30, LTBP2, ABI2, ATE1,
NOL7, BTBD19, CHRAC1, CSRNP2, ZNF276, ITIH4, NICN1, ORC6, SETD9, IFT27, ZNF121, ATG16L1, NAP1L4, MRPS33, RNF4, NEU1, ALDOA, FSD1L, FGFR1OP2, SH3D19, COA4, SPATA17, CLPSL2, HIBCH, P2RY6,
SHLD3, CERKL, TMEM44, PTPN18, GAN, ST3GAL4, EP400P1, USP54, SLC2A5, KIF1B, SDCCAG8, SULT1C3, BCL2L14, ZNF213, TCEANC, NSA2, DCAF1, SMAD3, SORBS1, LCP2, ECRG4, IGF1, CD28, SLTM, BAX,
BLOC1S1, DDX56, LTA4H, PLD4, NRTN, CLDN25, GH2, PRDM5, RTEL1-TNFRSF6B, VASH1, AAAS, ERAP1, ARPC1A, DNAJC24, EMC10, CIMAP1C, SYNJ2, ADAT2, MORC3, TMTC4, PARVA, PRKD1, YIF1B, TSHR, LYPD1,
RFX1, PLAAT3, RAD9B, PGF, TLR1, DNAH7, LMTK1, LOC102724652, PRIM1, HLA-F, MBNL3, METTL17, MROH8, ADSL, ROPN1L, MAT1A, ZNF444, BAP1, TGFBR2, CRY2, MLYCD, GOPC, NKIRAS1, WDR25, MID1IP1,
AMD1, NR4A2, ENGASE, HIF1AN, LGALS3BP, ADCY8, IL31RA, VEZF1, CCNB2, SP110, RNF157, ZNF582, KHDRBS1, PTDSS2, VILL, CBFB, TNFAIP8, RPL12, NSMAF, IFT172, APOE, RHBG, GOLGA8A, NOM1, PLA2G2F,
CLBA1, LYL1, CENPBD1P, GPATCH3, POGLUT3, DCK, MAST3, TMED9, GPANK1, RUBCNL, CATIP, MMP14, NPRL3, DUSP16, RTCA, POLH, VPS26B, TXNDC17, PRLH, HDHD3, RAD23A, FAM168B, MECR, TYSND1, PPP4R1,
PLAT, NOTCH2, UBE2V2, ZPLD1, C8orf44, ZNF248, DDX18, SENP5, CSNK2B, KCNF1, ETFDH, IL15, MTHFD1L, IMP3, ATXN7L3, GATD3, ATP5F1D, FOXK2, MZB1, NCR3LG1, COMMD1, CEP250, IRF3, SLC27A6, MSTO1,
NAV2, ACAN, PUM2, ABCA7, TBX3, MRPL28, NKAP, ZFP28, TYW3, POLRMT, KDM5B, TAF13, SETD1B, ACTMAP, FOSL2, EMC9, ETV2, FAM117A, CLPTM1L, USP46, BCL3, CRHR1, PYCR1, SRSF7, LDB3,
ZBTB21, DGKQ, BCL7B, KRTAP13-3, TSPYL1, CHCT1, NUFIP2, AK6, CDC123, HAGHL, AGBL3, RC3H1, INIP, ITGA10, MLST8, ZNF543, TNFRSF10D, INTS2, ATF6, GNAL, SMIM12, TP73, TBC1D10B, CNTN6, TMCO6,
ING1, ZNF221, C21orf91, UBOX5, LMNA, MRPL48, IGLV3-19, UBE4B, PREX1, CDPF1, ZNF670, CERCAM, USP20, FKBP7, PDE6B, LCN12, LIN37, HMGN2, CPLX3, YBX1, EHMT2, RIOK1, XTBD1, FLNC, CBFA2T2,
PEX5, GRAMD4, PRR5, WAPL, DIO3, TAMALIN, SH3BP5L, UQCRQ, ASS1, FAS, GPT, SGTB, S100A7P3, RAB23, CXCL5, IFI6, PPIH, XRCC4, ITPR3, HSPH1, SYT12, HS3ST4, PTS, ZNF442, SLC16A6,
ELP1, PON3, AUNIP, MAZ, ZNF398, YWHAZ, PLCG2, PCGF6, HECTD3, USP24, B3GNT3, BRSK2, RBM18, NPTX2, TRIR, TRPM7, GPR139, ARHGAP12, PLCXD2, ANAPC11, OTUD3, LAMA5, ATN1, MRPL53, PRRC1,
CCDC6, DAAM2, HAPSTR1, BHLHE41, SYDE2, SLC2A4, ARHGDIB, RPS28, NCBP2, KLHL42, EMD, RAB11FIP4, CHPF2, NUMBL, VAT1L, DSG1, NHLRC1, HCN2, RPSA, DSN1, CDK5RAP3, PHAF1, ARMS2, SLC19A3, ORAI3,
FN3K, MTHFR, PIK3C3, ZNF688, MTAP, ZNF579, PRM3, MARCHF6, CTDP1, TMEM205, POLM, IGFBP2, GALNT5, IGLC7, KIF21A, DRG2, TRAJ4, P2RX4, SSH1, PHACTR3, GTF2H2C, RBBP5, ZNF70, IL6ST, CLK4,
FGD1, ASAP3, PPP2R5D, MLH3, ZNF708, XPO1, GPR180, IL17RD, TDG, FGFBP3, PEX11B, HES4, DUS3L, TMEM63B, MICOS10-NBL1, PSMB6, NKRF, IL11RA, DEF8, RETREG2, FAAH, LGALSL, SFT2D3, SLC6A9, MZT1,
MITD1, PPP6R2, SAP30BP, CFL2, E2F6, FMO4, C8orf58, JPH2, EPB41L1, PAK1, TSSK6, CRYGB, WDR55, PSMA2, SH3BP4, TCAIM, SETD1A, CDYL, SLC25A3, EIF3F, RPL13A, PSMB8, TANGO2, RRM2, RTF2,
PHLDB2, WTAP, KIAA1549, ENPP3, CCDC174, RFLNA, NDUFB7, C1orf174, LIMS2, TUBA3D, LHFPL3, TPM1, FAM193A, DPYD, EID1, MFSD2A, ZNF518B, NKAIN2, BRI3BP, ATP5MF, ZNHIT1, FAM47E, GDAP1L1, CFAP144, HCCS,
CCDC97, RADX, NLRP4, AP2S1, TCEA1, LBH, CLDN12, VKORC1, TRIM8, ZHX2, NDUFS3, PRKG1, UBE3A, PKD2L2, CEP43, ARPC1B, AAMP, ADAM9, RBMX, WASHC2C, NBEAL1, UPK3A, PLAGL1, ASMTL, TBX10,
ZC3HAV1L, NSUN6, GLIPR2, CENPB, CHD5, NKG7, AMDHD1, GALNT3, MCU, CLVS2, NRXN3, C22orf46P, RSPH6A, MCM5, TTC39A, HOXC5, DARS2, SPINK8, ADM, FOXN4, PKD2, LOC645967, APOC1, MSH3, STX11,
CRTC2, CACNA1C, PDE5A, ZNF778, ADISSP, AMOTL2, TUBB4A, CFAP43, CHMP2B, MDH1B, CALCA, PHYKPL, ZNF789, KLRG1, ELP3, SETD5, ZNF605, LSM5, IL32, BAG5, CCKAR, REEP5, MIB2, ZNF483, RASSF5,
SYTL2, LGI4, STXBP3, DLX3, LRRC17, TMEM185B, RRAS2, RRP7A, MC4R, CCDC90B, NT5DC2, BSG, PHTF1, ATXN3, RD3L, TPM4, UCK2, KDSR, BCAP31, OR4A15, KCNQ3, GRHL1, KLHDC4, SHOC2, HDAC7,
CST4, PTRH1, DHX32, CMTM4, DECR1, TOR1AIP1, PIGN, TWSG1, SDF2L1, TEDC2, CSKMT, SDAD1, PLAA, MYL3, LRRC37B, DIRAS3, BANF1, REXO2, ANP32B, ITGAD, FOXRED2, GRB10, TRPV2, LRRC40, TCP11L1,
NFKB1, ARF1, POLE, TSKU, EDEM1, IFNA8, TPT1, RCL1, NFKBIZ, EEF1E1-BLOC1S5, ANKS1A, ZNF843, DIO2, FBXO41, AP2A1, PPP4R3A, SLC4A5, BORCS5, EBP, CIMIP1, PRRT1, FAM3C, TNFRSF1B, SPATA2, SSNA1,
PNMA1, ZFAND1, PGGHG, ELOB, PSAT1, CCDC102B, SLC67A1-AS, TOR3A, TRIM7, LRCOL1, APOD, HEG1, SART1, ZNF185, RGMB, UGGT2, VCF2, PITHD1, CDC20, TAOK2, FUS, SLC46A1, ASF1B, ZBTB33, STAM2,
CMSS1, NOL11, CYSTM1, CTDNEP1, NIF3L1, GNPAT, FAM229B, PYROXD2, LRRC73, LRFN4, VMA21, POLR2J3, SEH1L, KLHL22, DOC2A, BTBD8, PXYLP1, GIT2, PODNL1, SLC25A16, NTAQ1, RPTOR, KCNIP4, ZNF43, PLA2G2A,
ZC3H6, HPS1, HEMK2, B3GAT3, DCLRE1A, NUS1, NR2C2AP, CSMD1, SIL1, TNPO2, PHACTR4, UBE2O, MRPS34, C19orf44, FHOD3, DPYS, RPL26, APCS, PHYH, BBC3, SCYL2, NAT9, PPP2R5E, CYP20A1, ARL6,
NR5A2, PRRC2C, IQCE, ATG2B, CNIH4, KNTC1, CCDC70, PPP2R3C, GPR75, SLC35D2, SGPP1, GLS2, PRR15, DIP2C, CEBPB, CCDC73, FANCG, CELA3A, FN1, SELENOT, BHLHE23, NEIL3, TM9SF1, HHIP, AHSA2P,
DNA2, CLU, ATPAF2, TRBV6-8, RUFY3, CTNNA3, IFITM3, IQCJ-SCHIP1, KDM4A, HAGH, C22orf15, NISCH, EML1, NUP43, FAM219B, THAP5, CNPPD1, PCOLCE2, ANKRD28, PAMR1, CDHR3, PPHLN1, MED28, FAT4, AJM1,
TXNDC12, CLOCK, TNFSF4, FERMT2, PSMC1, DNAJC7, POGK, WWTR1, NUP37, CCND3, DCAF12L1, TRAPPC10, ADD1, DOCK6, USP1, UQCC3, VPS13A, PDE7B, PLCXD3, BST1, TLK1, PIERCE1, SMIM29, HNRNPR, ANXA6,
LXN, SRSF8, SLC30A7, AKT1S1, TRNT1, LZTS1, OR5AU1, ROCK2, DCUN1D3, CAPN3, COPS2, FMO1, DNAJC5, SLC30A10, RASAL1, C1R, CTR9, SEMA6C, CABYR, POU3F4, BCL2L10, SEPTIN11, GFM1, OGT, SPATA13,
TRPA1, MAPRE3, PLA2G12A, CES2, TOR4A, ZNF503, COX7B, NWD1, AMMECR1, B3GNT8, VAV1, PTPDC1, RAD1, ELF1, ZNF160, SELENOK, GYPB, MYDGF, TMEM106B, PIP4K2C, CDADC1, CHRNA4, TIMM21, LONRF2, EDRF1,
ISX, MTFR1, GALNTL5, LRRK1, AKAP11, SPATA31F3, IFT140, ANO1, RTP4, E2F3, EYA3, SYNGAP1, MRPS11, ACSM6, B3GALT6, LOC112694756, TH, CHST9, CRISPLD2, RAB3D, MPP4, ROR1, MRFAP1, LRRC74B, SIN3A,
SEMA3F, METTL25, WDPCP, ZNF501, BCL2, UTP15, TIMM23, ORMDL1, KIDINS220, PCYT1A, TMEM72, ALDH1B1, TAF2, HMGB2, LAMB4, KLHDC10, TMED7, FABP7, AMPD3, DUSP13B, KDM6A, NSMCE1, BMI1, MACROH2A1, KCNC4,
KBTBD11, EDEM2, DENND10, MAP2K1, LSM8, ZNF667, CUL2, COL17A1, SHLD1, TSC22D2, ZBTB20, CDKN1A, FERMT3, PSMD11, CCNY, TMEM259, MGAT5, FBXO9, MACIR, RAC1, HMOX1, PIK3C2A, IL13RA1, TAB2, WRAP53,
UGDH, PCYT2, KLKB1, HNRNPDL, ACSM3, LAMC3, CTLA4, LRRC41, C4orf36, SIDT1, ZNF17, SLC35A5, TMEM263, DEPTOR, DEF6, ZFYVE26, CLSTN1, LBHD1, COBLL1, PSME3IP1, SLC13A3, IRAK1BP1, BTN2A1, ELOVL1, TDRD3,
SLC2A11, RPS11, ZAR1L, EXT1, METAP2, AGAP4, RAB37, MYNN, ZNF860, UQCRC2, KRTAP4-6, CASP9, IL17RC, SPDYE4, CDH3, OGFOD3, GRAMD1C, BANP, ATOSA, HCRTR1, TSPAN3, FBXO36, NAP1L5, SPATA4, NEK10,
TCP1, TMC8, LST1, GIT1, SAMD12, FBLIM1, OLFML2A, GSTZ1, CCNJ, NAA25, HSPA13, PPCS, SLC13A1, CEP83, TMEM98, STARD13, PROSER1, ARPP19, PCDH7, FAM120AOS, STRN, ERVMER34-1, DUSP15, NF2, CNTN2,
PDGFB, NOTCH4, EIF4G3, ST3GAL5, SPOCD1, MED10, PTP4A3, BLVRB, PSENEN, C4orf50, METTL21C, GPR55, NADK2, TGFB1I1, ENPP5, FABP5, GNRH2, FOS, MAP3K21, PLXNA3, CST7, PDHA1, PDPN, DNAAF3, CAMK2B,
FIBP, SUMO3, ZNF35, NOTCH1, SFMBT1, CENPA, PSMD7, ZNF668, L1CAM, SPATC1L, ABLIM3, FKBPL, CDKN1C, UBE2D2, MCOLN1, CST9, ZYG11B, C7orf25, RDM1, C8orf82, ZNF766, JRK, GAL3ST4, B3GNT5, TCEAL2,
SPATA20, SCFD1, DDX23, GLCCI1, SSR3, MYO9A, REC8, DAB2IP, GMEB1, KCNJ10, RASIP1, ATP6V1D, SYT5, ZNF502, HERC4, LYRM7, HEATR6, CCDC171, ZNF598, SALL4, MRPL45, STX16-NPEPL1, ZNF738, SLC45A4, ZNF91,
C1orf216, PIGG, STXBP6, FGF5, OSR1, GALNT11, LRRC1, ATF7, ISOC1, EXOC3L4, ATL3, FRMD5, RNF126, S100A4, RBM33, KIF5B, RNF149, CCDC71, IGLV3-22, NUCB2, DMC1, TRAJ27, C12orf43, METTL16, ROPN1B,
ZMYM3, KLC3, EHBP1L1, ATP13A3, RAET1L, ZNF836, MYBBP1A, SNRPD2, MAG, KLHL9, FKBP11, ZNF830, ZFAT, MORC2, U2AF1, TRIM2, PREP, FHAD1, PSG8, OSBPL9, KCNMB4, HNRNPU, NFS1, BRAT1, MRI1,
EIF5B, CD164, C6orf141, TBCC, C11orf24, NCOA4, MOCS2, TTPAL, RHBDD3, HSPBAP1, SDHAF1, SERPINA1, GNB1, SATB1, ADORA2B, STK24, BCAM, HSPB2-C11orf52, EEF1AKMT1, LINC02898, ADAM17, ALAD, ST6GALNAC4, PISD, SPIB,
ZNF784, ZBTB38, LAMB2, NAV3, YY1, LSM12, CHRNE, IGSF9, ZNF761, C2orf69, ATAD2B, EIF4H, HMGXB3, C8orf76, TMEM135, TTLL8, BCKDHA, SLC38A4, TXLNB, TIPIN, RMP64, NPAS4, SPC25, WFDC1, ZNF48,
NOL4L, ARAP1, TUBD1, FBXO33, RNF208, LHX9, SEL1L2, TRAF3IP2, GLP1R, CNOT12, PRR27, CLDN16, DDR1, RPL36, COX10, EPOR, DNAJC15, RCOR2, UBE2V1, BLNK, UBL5, MAN2C1, SOD1, ACTR1B, CRLF3,
SH2B1, BRPF1, FTO, PINK1, FBXO31, STKLD1, TNFAIP3, MAMLD1, PLEKHG1, C9orf78, ZNF367, NPAT, CDAN1, TMEM116, NEK7, MAP3K11, TBC1D17, E4F1, C1QTNF3, FAM76A, PPP1R13B, PRKAR1B, AGBL5, ACOT13, BFAR,
GLRX2, CITED4, EEF1A2, AUH, NTMT2, MIEN1, ACSL6, HSF2, CCNE2, ADCK5, XPO7, CNTD1, IGHJ1, SRP68, ACOT9, BTN3A2, IFT38, PSMC3, AKAP5, TBC1D22B, SSBP1, TRABD2A, HDGF, AATF, IMPDH2,
TTC16, CHGA, TRABD, GGA3, HMSD, ARSJ, SLC49A3, ZNF638, LIN7C, PAQR9, ANKRD1, ADGRF4, LRRC14, KCTD1, NHLRC2, PNPLA7, ZSWIM8, FBN1, KBTBD8, SVIP, CALHM2, PCDH9, GAS1, SDE2, CPN1,
ZDHHC1, ZNF197, UBXN2A, BDP1, FKBP4, MAN1A2, RAMAC, CFAP74, NCKAP5, RPGR, GLA, ZNF230, XYLB, OTUD5, ANKRD33B, PROX1, NUDT4B, CSK, BUD23, MARVELD3, PPARGC1B, PPIA, RARRES1, THEM4, FXYD6,
LZTR1, RAB30, MCM8, PAK4, FRMD6, EEFSEC, IZUMO2, SPIN2A, TAF7, RAB2B, SERPING1, CRIPAK, SMARCD1, EIF2AK3, ARMH4, GCA, MACO1, GTF2E1, PGBD1, DTL, ZDHHC8, NIBAN1, EIF1, ARHGAP4, HACD4,
TEX30, NEBL, SLC1A5, ZNF135, ARHGEF19, ECD, GPR84, NCOA3, ELMO2, DLEU1, FIS1, BCCIP, RTKN2, MAPKAPK3, TANC1, SEMA3C, TMEM59L, WDR87, CHST1, ZBTB7A, SNCB, SMG7, ZNF184, GNPNAT1, KIAA0753,
MAIP1, PBX2, PPP1CB, CHMP7, MTM1, TRIM35, ABCD1, PPP3R2, ECM1, GIGYF1, DYNC1LI1, TSC2, NCAPG2, EXOSC10, GADD45A, SNTB1, CEP350, TK1, ADCY4, TSC22D3, TRIM10, HTR2A, ILRUN, ANKRD6, RNF114,
ACSL4, NCDN, CLN6, CCND2, BCAT2, PDE1B, STXBP2, B4GAT1, AFAP1, CCL3L1, DENND4A, ZSCAN12, TMEM50B, TMEM132C, SFPQ, DMRTC2, PLAG1, CEMIP2, RANBP1, ERCC3, TOLLIP, TMED10, HDGFL1, AAR2, ASTE1,
CORO1B, EEF1B2, PPP2R5C, MAP7D2, MYZAP, ATP9B, TEAD2, SFXN5, PDPR, RABEP1, CRYM, PPP2R5A, SEMA6B, LRRC58, RFTN1, KRT27, KCNJ5-AS1, TRIM36, PRNT, MOGAT2, PPP1R1C, PTPRZ1, ADAMTS9, GYPE, SERPINB6,
CEACAM19, CREBZF, CCS, SMIM8, TMEM177, VANGL2, EBNA1BP2, BTG1, ABCG2, ARC, ZSWIM7, TEX15, ATPAF1, AZIN1, PUM1, PRR14, DIPK1B, DNLZ, CPED1, HRH2, RNF6, LRRC2, AMER2, SHPK, SNTG1,
RAI14, KRT75, SOCS7, VTI1B, CD48, PIAS4, TIMM8A, ITPR1, HNRNPL, JAK3, LRFN1, LDOC1, WDR41, TNFRSF21, C3AR1, TGM4, PPP1R36, KIAA1217, GCAT, GCSH, TPPP3, SLC6A5, MMP15, ADGRB1, RSBN1L,
INPP5F, CMAS, PLXDC1, DENR, MUC5B, INAVA, LYPD8, NFX1, ANGPTL7, DMXL2, IGF2BP2, TOGARAM1, MROH1, SERPINA12, SNAPC4, FETUB, AURKAIP1, LRIF1, HS3ST3B1, MAPK1, GNPDA1, FBXO27, SYCP1, PTPN13, TRIT1,
SOX11, SLC35A4, ANKRD42, TST, SLC17A9, TRIO, SLC16A12, KIF2A, CHD9, ATP6V1E2, PMP22, TSPAN31, SEC23B, FLT3, OTX1, GPS2, LRRC75A, TESK2, RAB5IF, HRCT1, RNF112, CYP39A1, PLCB3, PITPNM3, CASTOR1,
RWDD4, SLC35H1, DUSP23, NRN1L, RSPO2, SREBF2, MELK, RGS9BP, ITCH, VCL, MFSD8, NDUFS4, FABP1, DDN, GAPDH, TSPAN5, IRX1, SNX6, PAG1, PLCB2, GNLY, MSI2, TTC1, FOXB2, DDI1,
POU3F2, USP16, OCRL, PELI3, SLC44A2, NEDD8, SMC1A, LHX2, ELOVL2, RXRA, GTSF1, FABP9, NKX2-5, SAT2, NFKBIA, DLST, LIG4, OLFM3, CD300LB, FHL3, FREM3, NUP62, FERRY3, IRF2, SLC45A3,
CIDEB, DNAI1, CCNT1, GPR26, XKRX, ANKRD40CL, MAF1, DDX6, USP6NL, TENM4, SNAPC1, NPC2, PITX1, TIMMDC1, CFAP58, TRIM14, PXDC1, APOOL, SRPRA, CLN3, ZFPM2, COPS9, TRAPPC2B, PPM1M, CX3CL1,
PTPN2, KRT79, CRIPT, EXOC1, SLFNL1, OR5AN1, GJB3, AGFG2, IPO11, SMIM15, PCBP4, MIS12, HAS3, AKIRIN2, COL15A1, SIK3, ESRRA, NLGN1, SEC22A, HARS1, KLHL18, NOS1AP, HEXIM2, IL5RA, MKRN3,
YJU2, SH3PXD2A, TP53I3, ATP6V1C2, CALCOCO2, PARL, MS4A4E, PPP1R14D, RGS2, METTL22, ACE, TPCN2, FAM149B1, THSD1, OR6C70, KATNAL1, LEPR, TNFRSF13C, GABPB2, TMEM101, MACROD1, CCR1, ZBTB25, PIGU, MAPK7,
PREPL, BBS10, ASPRV1, HSPA8, ZNF549, STEEP1, EXD2, GIMAP8, ALK, DUSP10, MAP4K2, PPP4R2, ITPKB, FBXO2, MEF2D, PCDHGB7, NR6A1, FBXO47, GSAP, RHOQ, RFTN2, ZNF613, LHFPL4, RHBDL1, NFRKB,
LRP2BP, PEDS1, BIRC3, CLRN1, HEYL, SCYL1, KCNN1, MTR, PAOX, PPP1R3B, ZNF33B, NTM, ATF7IP, MTFP1, PALM, KLHL32, MAGED2, GRK5, KCNAB1, H2AX, PAQR6, TMEM127, NUCB1, SPR, CALU,
NXF5, ATP1B3, MBD3L1, CD180, RARS2, ZFAND5, LRTM2, H1-8, RANGRF, PPP4R3B, TRIQK, MSRA, FN3KRP, ELMO3, ALS2, OXGR1, ZNF669, KIF1A, ZC3H10, SARAF, RAB3A, ALDH18A1, PRKD2, ERCC6, RPRD1A,
FBXO10, AGTR1, CAMKMT, ENKUR, MAGOH, SMG6, RPS2, GIMAP2, THRA, ATG13, DDX17, PRP4K, TXNRD2, BCAN, RACGAP1, VSTM5, EPAS1, VHL, PI4KB, ATG4A, GOT2, DGKA, SHISA5, PEX39, DHX38,
NELFA, ELOA, DLG1, WRN, TRIB3, RYBP, NPM1, IRF2BP1, THAP10, GIPC1, CAMK1, TMEM33, HNRNPA1, HOXC9, GPR3, NME7, ZFC3H1, NPM3, NME2, CRAMP1, ACP3, NOSTRIN, FTCDNL1, WDFY1, DESI1,
GYS1, CCN3, ANKRD13C, PLA2G4F, PAN2, PPOX, MPP1, SLC24A5, ANKRD27, SPACA9, HNRNPUL1, SIRT5, IKZF2, SPRY2, TIMCC, PSMC4, RBM7, UBA7, MESD, PCBP3, SLC67A2, SIPA1, CFDP1, PHLDA2, GPD1,
KRABD3, CEP68, CLHC1, GK, DEUP1, TMEM191B, RPGRIP1L, DPPA4, CNN3, UBASH3B, CCDC88C, ZBTB14, GFOD1, DGAT1, ALPK2, DLG5, NR2F2, FAM199X, COG3, PTPN14, TTC33, RAP1GDS1, WBP1L, FBXO22, APC
